microRNA set: SLC7A1
Species: Homo sapiens
Database: miEAA, NPInter mature

microRNAs (5):
- hsa-miR-26a-2-3p
- hsa-miR-328-3p
- hsa-miR-4251
- hsa-miR-432-3p
- hsa-miR-92a-1-5p
